motor behavior
Macaca mulatta, Gene Ontology annotations

The specific neuromuscular movement of a single organism in response to external or internal stimuli.

Identifier: GO:0061744
Parent terms: is a behavior
Child terms with annotated genes: psychomotor behavior (3)
Aspect: biological process
Evidence codes: IEA electronic annotation

Genes annotated directly: involved in, IEA (7):
DCTN1, GRPR, NR3C1, PRKAA1, SLC1A1, TUBA4A, VPS54

Further genes annotated to more specific terms (2):
C11H12orf57, GRP
